Organism: Homo sapiens
Source: Harmonizome dataset HMDB Metabolites of Enzymes
Set type: metabolite
Association: protein-metabolite associations by manual literature curation
Measurement: association by literature curation

Genes (34):
- APOA5 (apolipoprotein A5)
- DGAT2 (diacylglycerol O-acyltransferase 2)
- PNLIP (pancreatic lipase)
- APOC3 (apolipoprotein C3)
- LIPE (lipase E, hormone sensitive type)
- CPT1B (carnitine palmitoyltransferase 1B)
- APOE (apolipoprotein E)
- MGLL (monoglyceride lipase)
- APOB (apolipoprotein B)
- MOGAT1 (monoacylglycerol O-acyltransferase 1)
- CETP (cholesteryl ester transfer protein)
- MTTP (microsomal triglyceride transfer protein)
- LIPA (lipase A, lysosomal acid type)
- PNLIPRP2 (pancreatic lipase related protein 2 (gene/pseudogene))
- CD36 (CD36 molecule (CD36 blood group))
- PLB1 (phospholipase B1)
- APOA1 (apolipoprotein A1)
- LPL (lipoprotein lipase)
- CPT1A (carnitine palmitoyltransferase 1A)
- APOA4 (apolipoprotein A4)
- P4HB (prolyl 4-hydroxylase subunit beta)
- LIPF (lipase F, gastric type)
- PNLIPRP1 (pancreatic lipase related protein 1)
- PNPLA3 (patatin like domain 3, 1-acylglycerol-3-phosphate O-acyltransferase)
- CES1 (carboxylesterase 1)
- LIPG (lipase G, endothelial type)
- LIPC (lipase C, hepatic type)
- CEL (carboxyl ester lipase)
- MOGAT3 (monoacylglycerol O-acyltransferase 3)
- SLC27A1 (solute carrier family 27 member 1)
- DGAT1 (diacylglycerol O-acyltransferase 1)
- CPT2 (carnitine palmitoyltransferase 2)
- PNPLA4 (patatin like domain 4, phospholipase and triacylglycerol lipase)
- MOGAT2 (monoacylglycerol O-acyltransferase 2)

Gene list: TG(18:2(9Z,12Z)/20:2n6/o-18:0)
Link: http://www.hmdb.ca/metabolites/HMDB52665
